Organism: Homo sapiens
Source: ChEA3 tissue library, retina
Content: genes co-expressed with the factor in samples of this tissue

Co-expressed genes (300):
ZNF542P, KCNK10, ZNF224, ZNF286B, FAM227A, ARL10, ZNF493, ZNF583, HEMK2, LINC02210, ZNF726, ZNF766, ZNF585A, ZNF419, ZNF334, HERC2P9, POLR1HASP, GSDMB, ZNF529, ZNF548, ZDHHC15, TM2D3, ZNF439, PAK1, ZNF527,
HPX, ZNF431, HMGB1P17, ZNF599, AC024560.3, ZNF793, DET1, ZNF826P, ZNF430, ZNF506, ZNF814, ARMCX4, SEPTIN7P2, ZNF667, OR2T34, CTD-2554C21.2, PAX1, ZNF225, L3MBTL1, TBCK, ZNF677, GSTM2, ZNF649, ZNF829, KRTAP21-1,
PRRG3, LLNLF-187D8.1, ZNF226, WDR87, KCNN3, ZNF100, CEACAM20, MTND4P34, ZC3H8, ZNF765, RP11-684B20.1, RP11-813B8.1, CHRNA7, RP11-65B23.3, SCN11A, FAM9A, ZSCAN30, NTRK3, CACNA1A, FGF13, MTND1P22, CHRM5, CD40LG, CACNA1E, XKR4,
P2RY13, GFOD2, ZNF347, TPO, KRTAP5-11, ZBTB8B, ZNF8, SLC17A4, ZNF445, MTATP6P19, THUMPD1, GPR137C, RNF17, C6, ST8SIA5, BEST3, SIGLECL1, MTND5P28, MTND6P7, EFHC1, JAM2, KRABD5, PFKFB1, TOPAZ1, TPTE2,
ZNF546, GTF2H5, ARL17A, AC079248.1, GRIN2B, AC068279.3, ZNF93, MTATP6P4, IL2RG, USP33, LRTM3, LINS1, PDE1B, NOS3, DUX4, ZNF383, CTD-2623N2.3, ACR, STOML3, ZNHIT3, TAF1L, ZNF37BP, CTLA4, TVP23A, PXYLP1,
AR, FASLG, RYR3, EPB41L4A, CARD8, MTCYBP16, ZNF382, DNAJB8, SERPINA13P, SIGLEC17P, MTND5P14, ZNF675, ITIH6, ZNF85, MTND1P26, ZNF630, C17orf75, CYP4F35P, TAL1, SPMIP5, SCD5, OR51P1P, RP11-61D1.3, ZNF788P, C1orf94,
TNFRSF13B, TAMM41, TPTE2P6, FAM221A, SHE, MTND5P3, AP006285.1, AP006285.2, MTND5P8, MTND1P8, ZNF549, TPM3P9, MTCO3P7, FIRRM, KLF8, CEP43, CSMD2, EBF2, AC005176.2, ZNF333, ZNF562, WDR72, MTCO3P13, ERG, ZNF19,
ZNF557, SLAMF8, ZNF558, COL28A1, CDH9, TARDBPP1, FAM153B, CECR7, FAM180B, ANKRD20A3P, MTND2P6, MUCL3, ERICH3, ZNF486, GOLGA6L7, PDE3B, ST13P12, ZNF480, OR4F13P, MYRFL, TMPRSS11BNL, NHSL2, RPL23AP82, TRGV8, MTND1P15,
ODF2L, PKHD1L1, CRYBB2P1, CTC-281F24.3, LRRC77P, ANKFN1, MTCO1P7, C2orf92, MOBP, ZNF471, TACC2, MCM9, ORC4, GPR4, ALG9, MTND6P17, CCDC144BP, GLIPR1L2, ANKRD20A4P, BTNL9, FSD2, EIF3EP2, UGT2B15, TAT, RAMP2,
CD1A, ZNF169, OR10T1P, ZNF554, FAM216B, PRKY, ANGPT4, ZBTB8A, ANKRD20A8P, NEXMIF, ANKEF1, INTS4P1, SRARP, SLC25A36P1, OR51Q1, ARPIN, GLRA3, AL356289.1, AC026150.6, COL6A5, SYT5, TPPP2, ECSCR, DRC8, ZNF200,
RP11-271K11.5, CCT6B, NLRP11, THAP12P9, OR11H12, FCGR2C, FAM124B, SLC25A40, PDE11A, GPX6, WDR93, OR51G1, MTCO1P51, USP41P, ELMOD3, TRPM8, ZNF568, HUNK, ADGRE4P, SMR3A, KIN, ZNF665, ZNF83, DDX4, ABCB4,
RPAIN, XCR1, ASB15, ZNF44, SIGLEC10, AS3MT, ACSM5P1, KIR2DS5, OR4H6P, MTND5P16, TDRD9, ZNF785, SEL1L2, KRT42P, IL36B, RP11-638L3.4, NOSTRIN, YWHAQP5, MYCT1, OR1AB1P, RP11-483E23.2, ADCY10, MMAA, LY6G5C, HLA-DQB1

Transcription factor: ZNF285 (zinc finger protein 285)
